Organism: Arabidopsis thaliana
Source: Gene Ontology annotations
Aspect: biological process
Evidence codes: IMP mutant phenotype

Genes annotated directly (1):
- TOR (target of rapamycin): involved in, IMP PMID:21266656

GO term: positive regulation of rRNA processing
Any process that activates or increases the frequency, rate or extent of rRNA processing.
Identifier: GO:2000234
Parent terms: is a positive regulation of RNA metabolic process; is a regulation of rRNA processing
Regulates: positively regulates rRNA processing
